Organism: Rattus norvegicus
Source: Rat Genome Database, Mammalian Phenotype annotations

Genes whose perturbation gives this phenotype (1):
- Ahr (aryl hydrocarbon receptor): PMID:34747641

Phenotype: pregnancy-related premature death
death occurring before the normal life span of an organism, occurring during pregnancy, parturition or lactation
Identifier: MP:0008028
Parent terms: is a premature death
